Organism: Drosophila melanogaster
Source: TransmiR v3, ChIP-seq

Level 1: binding at a predicted promoter (2):
dme-mir-10404, dme-mir-4951

Transcription factor: Ssrp (Structure specific recognition protein)
